Organism: Homo sapiens
Source: ChEA3 tissue library, muscle
Content: genes co-expressed with the factor in samples of this tissue

Co-expressed genes (300):
ZNF385C, RPS6KL1, AC024560.3, ZNF774, HERC2P9, TARBP1, PARP6, CATSPER2, ACSL6, TUBGCP4, NFX1, PEX1, RPS6KA5, CTCFL, SECISBP2, ZNF7, ABCC9, BCAS3, L3MBTL1, ZNF620, TTC7B, ACP6, KANSL1L, CMSS1, ACOT11,
CNPY1, ATP1A4, RSKR, TSEN2, DRC12, AMY2B, UBN2, BCLAF3, ZNF445, PAAF1, RNF115, ICE2, TRIM52, NRDE2, HYKK, MAPKAPK5, GREB1L, N4BP2L2, KALRN, RP11-568K15.1, PPARGC1B, GPLD1, TPD52L1, DRC3, MTARC1,
SLC4A5, SMYD4, DZIP3, PIAS2, WDR59, AMOT, KCNB1, SHPRH, DBF4B, FAM106A, ZNF280D, BAZ2B, LRIG2, MSH5, USF3, EPC1, CASP10, BMS1P1, ZNF780B, ZNF549, MDM4, SLC8A3, C2orf92, GTF2IRD2, RP11-1023L17.1,
MAP4K1, ZNF767P, ZNF619, ACTR3B, ZNF169, TRPV3, ZNF383, ZC3H6, GABPB2, ZNF431, SCAI, ICA1L, MYO5C, ZNF273, TPCN2, GTF2IP7, MROH7, ZNF546, UQCRHL, ZNF594, PATJ, SIDT1, HERC1, TCEANC, CH17-472G23.4,
RBM28, FANCC, INPP4A, ZNF527, DNAH3, NHLRC2, NSUN5P1, ZNF233, ARL17B, DPY19L1P1, RP11-9J18.1, CCDC39, BEST3, STAG3L2, MACROD2, ZNF19, RP11-484L7.2, ZNF891, SCART1, RP11-111M22.2, HINFP, MLANA, TCEANC2, ZBTB25, CLASP1,
KLC3, CCDC62, ADCY2, MTR, DENND11, NWD1, SLC25A16, ZNF44, RIC3, MBD5, ZBTB20, GOLGA2P5, CTD-2554C21.2, DPH6, CSPG4P12, DNHD1, ELMOD3, TMEM131L, RP11-231P20.2, ZNF429, AKR1B15, RP11-386I23.1, CLASP2, ZNF674, L3MBTL4,
MRTFB, DOCK3, AP003068.18, CARF, FGGY, TCF23, MSANTD1, FRA10AC1, ZXDC, ZBTB37, TFAP4, MTO1, CLK4, HTT, RASGRP3, MCF2L2, ARL11, TUT4, ZNF440, RP11-124L9.2, POLR2J2, USP49, DGKG, TFDP2, ALOX12P2,
AP3B2, SLC35E3, ZNF106, HAUS3, SGK3, B3GALNT2, PIGL, ANKHD1, NAA25, ZNF714, DMD, LMX1B, SPIB, AL354822.1, ERVW-1, ZNF483, DDI2, LINC02210, MRE11, ZNF506, VPS13A, DET1, ZNF529, FAM47E, PZP,
SPRYD4, ZNF100, DENND2C, CENATAC, TPRXL, CDH26, HYPK, MPV17L, ZNF493, USHBP1, TAF8, LAIR1, NLRC3, KCTD19, AKAP9, ZNF793, CFLAR, TTC34, ZNF662, PKD1L2, CLMN, COL28A1, FUT1, RP1-76C18.1, FRRS1L,
SPP2, KIF1B, USP24, CDC20B, TMEM182, NKAP, TMEM192, CYB5R5, CLK3, RP11-286N22.8, ABRAXAS1, DMAC2L, SYT2, POLR2J3, CAPS2, PCDHGA8, PGR, YTHDC2, LRRC74B, CARD8, ESR1, CIITA, PXMP4, LIMCH1, DLEU1,
RBL1, SZT2, PNPT1P1, ABCB4, ZMAT1, TIGD1, CLEC2D, KLF8, RALGAPA1, GLB1L3, ARID1B, LRRFIP2, ATF7IP, GRM6, C5AR2, ATP8A1, USP54, TMEM236, PLEKHD1, AC013439.4, RIF1, SFXN5, SLC60A2, NEU3, FMO5,
CFAP74, RP11-526A4.1, KIR3DX1, CAVIN4, FSD1L, SLC13A4, GADL1, AGTPBP1, CAPS, SPPL2A, SANBR, UNC13B, AOPEP, LAT2, CARINH, EPB41, AMN1, KIAA1217, HOGA1, ZNF844, HOMER2, WDR93, SLC25A45, ZFYVE26, NRAP

Transcription factor: ZNF589 (zinc finger protein 589)
